# intermediate filament organization

Organism: Homo sapiens
Source: Harmonizome dataset GO Biological Process Annotations 2025
Set type: biological process
Association: gene-biological process associations from curated gene annotations
Measurement: association by literature curation

Control of the spatial distribution of intermediate filaments; includes organizing filaments into meshworks, bundles, or other structures, as by cross-linking. (Gene Ontology, GO_0045109)

Genes (73):
KRT34, KRT76, PRPH2, KRT85, KRT23, KRT6C, EPPK1, KRT33A, INA, KRT83, KRT6B, KRT25, KRT15, KRT84, KRT6A, KRT78, KRT9, KRT26, AGFG2, KRT13, VIM, KRT24, KRT37, BFSP1, DNAJB6,
NEFH, KRT77, KRT16, KRT82, KRT4, KRT39, KRT33B, TCHH, KRT38, KRT10, KRT71, KRT80, PKP2, LOC100653049, KRT19, KRT2, KRT36, KRT79, KRT72, KRT40, KLHL24, KRT28, KRT32, KRT3, KRT35,
KRT74, AGFG1, KRT86, KRT5, KRT1, NEFL, GFAP, BBLN, KRT14, DSPP, KRT81, KRT31, KRT20, KRT7, MTM1, PKP1, DES, KRT27, KRT75, KRT73, KRT12, KRT17, BFSP2

Link: http://amigo.geneontology.org/amigo/term/GO:0045109
